Disease: early-onset vitamin B6-dependent epilepsy 1
Species: Rattus norvegicus
Database: Alliance of Genome Resources disease annotations
Description: A pyridoxine-dependent epilepsy that has material basis in homozygous or compound heterozygous mutation in the PLPBP gene on chromosome 8p11.23.
Identifier: DOID:0080769
Synonyms: EPEO1; EPILEPSY, EARLY-ONSET, 1, VITAMIN B6-DEPENDENT; EPVB6D; PDE-PLPBP; PLPBP-RELATED CONDITION
Parent terms: is a pyridoxine-dependent epilepsy
Evidence codes: IEA electronic annotation

Associated genes (1):
- Plpbp (pyridoxal phosphate binding protein): implicated via orthology, IEA based on PLPBP (Hsa), YBL036C (Sce), plpbp (Dre)
